# hydrolase activity, acting on glycosyl bonds

Organism: Pseudomonas aeruginosa PAO1
Source: Gene Ontology annotations
Aspect: molecular function
Evidence codes: IEA electronic annotation

Catalysis of the hydrolysis of any glycosyl bond.

Genes annotated directly: enables, IEA (4):
- flgJ (peptidoglycan hydrolase FlgJ)
- mutY (A/G-specific adenine glycosylase)
- PA2164 (glycosyl hydrolase)
- PA2783 (hypothetical protein)

Further genes annotated to more specific terms (31):
alkA, amn, bglX, chiC, glgB, mutM, nagZ, ndvB, nth, nuh, PA0093, PA0144, PA0145, PA1193, PA1222, PA1746, PA2151, PA2160, PA2223, PA2794, PA2844, PA3020, PA3484, PA3615, PA4010,
PA4115, PA4923, pslG, tag, treA, ung

Identifier: GO:0016798
Synonyms: glycosidase activity
Parent terms: is a hydrolase activity
Child terms with annotated genes: hydrolase activity, hydrolyzing O-glycosyl compounds (15); hydrolase activity, hydrolyzing N-glycosyl compounds (18)
